Organism: Homo sapiens
Source: miEAA, MNDR precursor

microRNAs (413):
hsa-let-7b, hsa-let-7c, hsa-let-7d, hsa-let-7e, hsa-let-7g, hsa-let-7i, hsa-mir-100, hsa-mir-106a, hsa-mir-106b, hsa-mir-107, hsa-mir-10a, hsa-mir-10b, hsa-mir-1179, hsa-mir-1180, hsa-mir-1181, hsa-mir-1183, hsa-mir-1202, hsa-mir-1207, hsa-mir-122, hsa-mir-1224, hsa-mir-1227, hsa-mir-1228, hsa-mir-1229, hsa-mir-1231, hsa-mir-1233-1,
hsa-mir-1234, hsa-mir-1236, hsa-mir-1245a, hsa-mir-1245b, hsa-mir-1246, hsa-mir-1247, hsa-mir-1249, hsa-mir-1256, hsa-mir-1258, hsa-mir-125a, hsa-mir-126, hsa-mir-1260a, hsa-mir-1266, hsa-mir-127, hsa-mir-1271, hsa-mir-1273c, hsa-mir-1275, hsa-mir-1286, hsa-mir-1287, hsa-mir-1290, hsa-mir-1293, hsa-mir-1296, hsa-mir-1297, hsa-mir-1299, hsa-mir-1301,
hsa-mir-1303, hsa-mir-1305, hsa-mir-130a, hsa-mir-130b, hsa-mir-132, hsa-mir-1322, hsa-mir-1323, hsa-mir-133b, hsa-mir-134, hsa-mir-135b, hsa-mir-136, hsa-mir-139, hsa-mir-140, hsa-mir-141, hsa-mir-142, hsa-mir-143, hsa-mir-144, hsa-mir-145, hsa-mir-1469, hsa-mir-146a, hsa-mir-146b, hsa-mir-1471, hsa-mir-147a, hsa-mir-147b, hsa-mir-148a,
hsa-mir-148b, hsa-mir-149, hsa-mir-150, hsa-mir-151a, hsa-mir-151b, hsa-mir-152, hsa-mir-154, hsa-mir-155, hsa-mir-15a, hsa-mir-15b, hsa-mir-17, hsa-mir-181c, hsa-mir-181d, hsa-mir-182, hsa-mir-1827, hsa-mir-183, hsa-mir-185, hsa-mir-186, hsa-mir-187, hsa-mir-188, hsa-mir-18a, hsa-mir-18b, hsa-mir-1909, hsa-mir-190a, hsa-mir-190b,
hsa-mir-191, hsa-mir-1915, hsa-mir-192, hsa-mir-193a, hsa-mir-193b, hsa-mir-195, hsa-mir-196b, hsa-mir-197, hsa-mir-198, hsa-mir-199b, hsa-mir-19a, hsa-mir-200a, hsa-mir-200b, hsa-mir-200c, hsa-mir-202, hsa-mir-204, hsa-mir-205, hsa-mir-208a, hsa-mir-208b, hsa-mir-20a, hsa-mir-20b, hsa-mir-21, hsa-mir-210, hsa-mir-211, hsa-mir-2110,
hsa-mir-212, hsa-mir-214, hsa-mir-215, hsa-mir-216a, hsa-mir-216b, hsa-mir-217, hsa-mir-22, hsa-mir-221, hsa-mir-222, hsa-mir-223, hsa-mir-224, hsa-mir-2355, hsa-mir-23a, hsa-mir-23b, hsa-mir-25, hsa-mir-26b, hsa-mir-27a, hsa-mir-27b, hsa-mir-28, hsa-mir-2861, hsa-mir-296, hsa-mir-297, hsa-mir-298, hsa-mir-299, hsa-mir-29a,
hsa-mir-29c, hsa-mir-300, hsa-mir-301a, hsa-mir-301b, hsa-mir-302a, hsa-mir-302b, hsa-mir-302c, hsa-mir-302d, hsa-mir-302e, hsa-mir-302f, hsa-mir-30a, hsa-mir-30b, hsa-mir-30d, hsa-mir-30e, hsa-mir-31, hsa-mir-3148, hsa-mir-3151, hsa-mir-3163, hsa-mir-3186, hsa-mir-3196, hsa-mir-32, hsa-mir-320a, hsa-mir-320e, hsa-mir-323a, hsa-mir-323b,
hsa-mir-324, hsa-mir-325, hsa-mir-326, hsa-mir-328, hsa-mir-330, hsa-mir-331, hsa-mir-335, hsa-mir-337, hsa-mir-338, hsa-mir-339, hsa-mir-33a, hsa-mir-33b, hsa-mir-340, hsa-mir-342, hsa-mir-345, hsa-mir-346, hsa-mir-34a, hsa-mir-34b, hsa-mir-34c, hsa-mir-361, hsa-mir-362, hsa-mir-363, hsa-mir-365a, hsa-mir-365b, hsa-mir-367,
hsa-mir-369, hsa-mir-370, hsa-mir-371a, hsa-mir-372, hsa-mir-373, hsa-mir-374a, hsa-mir-374b, hsa-mir-375, hsa-mir-376b, hsa-mir-376c, hsa-mir-377, hsa-mir-378a, hsa-mir-378b, hsa-mir-378c, hsa-mir-378e, hsa-mir-378f, hsa-mir-378g, hsa-mir-378h, hsa-mir-378i, hsa-mir-379, hsa-mir-381, hsa-mir-382, hsa-mir-383, hsa-mir-384, hsa-mir-3940,
hsa-mir-409, hsa-mir-410, hsa-mir-411, hsa-mir-421, hsa-mir-422a, hsa-mir-423, hsa-mir-424, hsa-mir-425, hsa-mir-4257, hsa-mir-429, hsa-mir-4306, hsa-mir-431, hsa-mir-432, hsa-mir-433, hsa-mir-448, hsa-mir-449a, hsa-mir-449b, hsa-mir-449c, hsa-mir-450b, hsa-mir-451a, hsa-mir-451b, hsa-mir-452, hsa-mir-454, hsa-mir-455, hsa-mir-483,
hsa-mir-484, hsa-mir-485, hsa-mir-487a, hsa-mir-487b, hsa-mir-488, hsa-mir-489, hsa-mir-490, hsa-mir-491, hsa-mir-492, hsa-mir-493, hsa-mir-494, hsa-mir-495, hsa-mir-497, hsa-mir-498, hsa-mir-499a, hsa-mir-499b, hsa-mir-500a, hsa-mir-500b, hsa-mir-501, hsa-mir-502, hsa-mir-503, hsa-mir-504, hsa-mir-505, hsa-mir-506, hsa-mir-507,
hsa-mir-508, hsa-mir-510, hsa-mir-511, hsa-mir-513b, hsa-mir-513c, hsa-mir-517a, hsa-mir-517c, hsa-mir-518b, hsa-mir-518c, hsa-mir-518e, hsa-mir-518f, hsa-mir-519b, hsa-mir-519c, hsa-mir-519d, hsa-mir-519e, hsa-mir-520a, hsa-mir-520b, hsa-mir-520c, hsa-mir-520d, hsa-mir-520e, hsa-mir-520f, hsa-mir-520g, hsa-mir-520h, hsa-mir-522, hsa-mir-523,
hsa-mir-524, hsa-mir-525, hsa-mir-526b, hsa-mir-527, hsa-mir-532, hsa-mir-539, hsa-mir-542, hsa-mir-544a, hsa-mir-544b, hsa-mir-545, hsa-mir-548b, hsa-mir-548c, hsa-mir-551a, hsa-mir-552, hsa-mir-557, hsa-mir-561, hsa-mir-564, hsa-mir-567, hsa-mir-569, hsa-mir-570, hsa-mir-571, hsa-mir-572, hsa-mir-574, hsa-mir-575, hsa-mir-577,
hsa-mir-582, hsa-mir-583, hsa-mir-584, hsa-mir-589, hsa-mir-590, hsa-mir-591, hsa-mir-592, hsa-mir-593, hsa-mir-595, hsa-mir-596, hsa-mir-598, hsa-mir-599, hsa-mir-600, hsa-mir-601, hsa-mir-602, hsa-mir-603, hsa-mir-605, hsa-mir-608, hsa-mir-610, hsa-mir-611, hsa-mir-612, hsa-mir-614, hsa-mir-615, hsa-mir-616, hsa-mir-617,
hsa-mir-619, hsa-mir-621, hsa-mir-622, hsa-mir-624, hsa-mir-625, hsa-mir-627, hsa-mir-628, hsa-mir-629, hsa-mir-630, hsa-mir-632, hsa-mir-633, hsa-mir-635, hsa-mir-636, hsa-mir-637, hsa-mir-638, hsa-mir-640, hsa-mir-641, hsa-mir-642a, hsa-mir-642b, hsa-mir-646, hsa-mir-647, hsa-mir-648, hsa-mir-650, hsa-mir-652, hsa-mir-654,
hsa-mir-655, hsa-mir-657, hsa-mir-658, hsa-mir-659, hsa-mir-660, hsa-mir-661, hsa-mir-662, hsa-mir-663a, hsa-mir-663b, hsa-mir-668, hsa-mir-671, hsa-mir-675, hsa-mir-708, hsa-mir-711, hsa-mir-718, hsa-mir-744, hsa-mir-758, hsa-mir-760, hsa-mir-765, hsa-mir-766, hsa-mir-767, hsa-mir-769, hsa-mir-873, hsa-mir-874, hsa-mir-885,
hsa-mir-922, hsa-mir-92b, hsa-mir-93, hsa-mir-933, hsa-mir-935, hsa-mir-938, hsa-mir-942, hsa-mir-944, hsa-mir-95, hsa-mir-96, hsa-mir-98, hsa-mir-99a, hsa-mir-99b

microRNA set: Pulmonary embolism
